Organism: Homo sapiens
Source: ChEA3 tissue library, pancreas
Content: genes co-expressed with the factor in samples of this tissue

Co-expressed genes (300):
SLC41A2, ZNF100, ZNF93, ZNF254, SERAC1, ZNF578, USP44, ZNF268, SLC30A7, MARVELD2, MPZL3, EDA, ARIH1, SPATA6, ZNF730, CSRP3, ZNF98, PRKN, RBPJ, ERBB4, FKBP9P1, PPARA, FZD3, RNF122, CTD-2561J22.2,
ZNF257, DCUN1D3, METTL24, SYT9, ZNF285, MDGA2, ZNF813, TTC17, CNKSR2, ZSCAN2, HS3ST3B1, ATP13A4, ANOS2P, SLC26A4, SALL3, INTS6, ZNF492, GTF2IRD2P1, TOX4, GRM3, SENP2, B4GALT1, WIF1, MIR9-1HG, ERCC4,
AQR, LMO3, BCDIN3D, CDC42SE1, TMEM65, ZNF300P1, CCNDBP1, ROR1, OPRK1, ZNF732, HMGB3P5, PDIK1L, ALG14, CRB1, PDGFA, PPIAL4G, MYADML, TBR1, STAR, PGBD4, ZNF66, ENO4, RP11-383G6.4, RP11-792A8.3, OTUD4P1,
KLLN, EFR3B, RP11-532L16.1, FAM110D, TTC39C, PPIL6, CIBAR1P1, SLC13A1, AICDA, KIAA0825, ZNF284, ZNF723, OFD1P17, BROX, SLC35G3, CDH7, AC017078.1, RP11-503N18.5, RP11-420K14.1, AKAP17BP, SDHCP4, CTD-2538A21.1, MYO3B, OR2H2, CD3G,
RP11-93O17.2, SCYL3, GCM1, AC025263.3, OR7E148P, RPL22P18, RP5-994D16.11, SYCP3, PRSS3P1, GPLD1, RPS2P45, CELF5, TDRD6, NDUFB4P2, MTND2P40, ZNF727, GNAQP1, EIF2S2P5, CDKL1, CNDP1, RP11-638L3.4, ADRB1, TSPYL1, ZNF736P11Y, RP11-329N22.2,
CTD-3233P19.8, GPR85, SHLD2P2, PRAMEF17, RP11-104C4.6, EMX2, RPL6P21, AC090453.1, GAN, CMB9-14B22.1, RP11-159K7.1, ZNF72BP, RPS3AP46, CTAGE12P, RP3-455H14.1, VN1R8P, RPL7AP69, MTND5P21, RP11-703I16.3, ERHP1, SCUBE1, SEC63P2, SDAD1P2, RP11-1217F2.22, ZNF92P2,
SLC25A48, RP11-266E8.2, ZDHHC13, RP11-480O10.2, OR8B5P, RP5-964H19.2, AC008686.1, RPL23AP19, CDY7P, CCT8P1, RAD51AP1P1, RPS6P21, UBE2NL, UBE2HP1, PPP1R12BP1, MTHFD2P1, RP3-341D10.1, RP11-66N5.2, CTD-2299E8.1, GBP1P1, RP11-494M8.1, LARP1BP1, BRD7P1, CTD-2062F14.2, CACNG2,
MS4A10, RP11-534I8.1, OR7E55P, FAM76A, RP5-928E24.4, NAP1L1P2, KRTAP5-4, RP11-531F16.3, NIFKP4, DNAJB5P1, HMGN1P14, RP6-159A1.2, CNR2, SHCBP1L, ZNF652, ADNP, KBTBD11, MTATP8P2, FUCA1P1, RP11-451G4.2, VEZF1P1, TMEM86A, RP13-383K5.4, RP11-350G24.2, TPT1P12,
ZNF849P, PPM1N, AK6P2, RPGRIP1, RP11-548N1.1, PSMC1P3, TMEM239, ZSCAN29, DASS-23B5.1, UBTFL9, FARSBP1, RP11-347H15.2, AC004386.4, RP11-43P5.1, CYCSP35, FGF8, RP11-307L3.2, ZNF876P, SVIL2P, HTATSF1P1, MYOG, TNIP3, SULT1A1, IFNL3P1, AC091493.1,
RPS5P7, RP11-472B18.1, MTND1P14, RP11-382J24.2, ANKRD45, TPM4P1, RNASEH2B, OR7E35P, PCNX2, RHD, LYPD4, RPS20P35, TCP11L1, TPT1P11, GDPGP1, OR7E21P, ABC7-42418200C9.1, MARK2P8, IMPDH1P6, RND2, LEPROT, AC083899.1, DDX6P2, USF1, TSPY5P,
RP11-113I24.1, GPATCH2, CT55, CD47, CFAP53, MSX1, RP11-354K4.1, KIF1B, GDF11, RP11-21G15.1, ZNF320, SPMIP2, UBTFL11, KIAA1210, KB-1980E6.2, LRRC4C, RP11-255H23.2, TCIM, RP11-608O8.2, MTND4P13, AC004938.5, RP11-628J14.1, LGI1, TUBB4BP7, AC010733.5,
CCNL2P1, RAB19, PAX1, DPPA4, ZNF733P, IL5RA, AC073055.2, MTRNR2L4, SCRG1, RP1-34L19.1, LGR4, BAG4, LLNLF-187D8.1, ZNF519P3, RP1-292B18.1, RP4-673D20.6, TMPRSS11B, RP11-474L11.5, METTL16, DR1, PPP1R2B, GDAP2, NPM1P14, RP11-883G10.1, RP11-473P24.2

Transcription factor: ZNF486 (zinc finger protein 486)
